Organism: Homo sapiens
Source: ChEA3 tissue library, hematopoietic
Content: genes co-expressed with the factor in samples of this tissue

Co-expressed genes (300):
TSPAN1, LIFR, KLK4, SIX6, STX19, CLDN8, CPNE4, AR, FOXA1, SLC2A12, PCDHA13, NPNT, GS1-304P7.2, RP11-132A1.6, STEAP1, MYL1, PIP, NF1P7, TMEFF2, MAOA, PMEPA1, SLC4A4, AMELX, ANKRD30A, RP11-1J11.1,
PRELID3BP8, KLK3, POU2AF2, PLPPR1, FOLH1, RP11-386M24.5, RP11-22B10.3, RP11-726G23.12, AIG1P1, OR51C1, STEAP2, RP11-744O11.2, DSP, ATP8A2P1, GS1-304P7.1, RP1-27C22.1, KLK2, DPP4, RP11-64K7.1, MAL2, RP11-294C11.11, MYBPC1, RP5-1173P7.1, TGFB2, CDS1,
SPINK7, SEMA3D, AC018892.3, ALDH3B2, SERPINA3, RAB25, SLC9A2, RPL7P16, SLC45A2, SLC26A4, AC073109.2, GJB1, TTC6, CDC50B, LDHAL6EP, DNAH5, OR11H3P, MB, MTND5P16, NECTIN3, CAMSAP2, TACSTD2, RPS15AP34, ST6GALNAC5, RP11-810K23.7,
NF1P4, RPS17P8, ALDH1A3, GABRB2, UBE2FP2, RP11-512G4.1, ELOVL2, PCDHB12, UACA, TRPM8, KCNG3, IL20RA, RP11-689E3.2, PCDHA7, RFX6, AMACR, RP11-400K9.2, RP11-588D3.1, AGKP1, AZGP1, MTND5P5, USP9YP6, MTCO1P28, ARFGEF3, LAD1,
DNASE2B, MTND1P23, DNAH8, TMEM161BP1, C1orf116, RNF148, CWH43, RP11-311B14.1, PCDHGB1, PCDHA3, DMXL1, PCDHA6, MTND1P16, CCDC110, ZNF519P2, SIX1, PDLIM5, PRSS48, UGT1A3, NDUFB10P2, RFPL4AP6, ACSL3, ESRP1, MID2, OR11J5P,
AIDA, GJB2, RP11-810K23.9, RANBP3L, CAMK2N1, PIGFP3, GFPT1, SLC39A6, PERP, EEF1B2P8, TRGJP, POTEF, COL10A1, RP11-573M3.4, MTND3P7, RNF133, EPHA6, PATE3, POTEG, OR51F1, OR51E1, GOLM1, GOLGA4, KIAA1217, CKMT1B,
FAT1, POTEE, ALCAM, RAB6C, PABPC1L2B, SOX9, VN1R31P, ARHGEF35, LRIG3, KCTD3, AC002366.3, CKMT1A, SMARCA1, GUCY1A2, ZNF519P3, NCSTNP1, COBLL1, LCE3D, MARK2P15, SLC25A6P5, KLHL1, NEFH, TFAP2A, OR52R1, RP5-916O11.3,
OR51A8P, NAALADL2, CLDN1, NLRP3P1, RP11-556G22.1, PCDHA1, MTATP6P22, IDO1, MYO6, PURA, STEAP4, NF1P1, SLC25A15P4, MTAPP2, DOCK4, GJA6P, CNTN3, SLC38A11, RP5-905H7.6, AC009237.2, AC003989.4, CD274, EGFR, TENT5D, VN1R53P,
MIA3, CCL19, RP11-712B9.5, CFB, KLK12, ADGRF4, TAS2R6P, KRT5, KRT6A, KRT7, POTEJ, SERPINB7, KRT14, KRT17, PKP1, RP11-382A18.3, RP11-536C10.26, KRT6B, TENM1, LAMP3, PPFIA2, LAMB3, PDCD10, ITGB4, LAMC2,
OR51G1, SAA1, HSPA8P16, RP11-747E23.1, TSPAN8, SFN, MMP7, CCR7, S100A14, GJB3, PCDHB18P, RP11-142C4.4, SERPINB5, SYT7, IL1A, PTHLH, HSD17B4, PCDHB5, TUT7, TNS4, CTD-2014N11.3, S100A2, SLC7A11, LAMA3, PWWP3B,
KRT19, DKK4, CTB-95D12.1, SAA2-SAA4, ITGB6, RP11-185N2.1, TRIM29, CRLF2, IRF6, PLET1, IL4I1, ACP3, CTC-830E23.1, AFDN, COL17A1, FGFBP1, SNAI2, RP11-433A19.2, NDUFB4P1, MTCO3P39, SLC8A2, CXADRP3, OR9N1P, GCC2, POTEB,
CBLC, SERPINB3, EBI3, OR4H6P, DEFB132, TRAF1, TRGC1, GOLGB1, SMS, TDRP, RP4-730D4.1, USP9YP25, CCL22, ZBED2, KIF21A, FHIP1A, SI, FAT2, MTATP6P24, ODC1, DEFB109B, HOXA13, NF1P2, SYT4, RP11-1325J9.1

Transcription factor: EHF (ETS homologous factor)
